Disease: Combined oxidative phosphorylation defect type 7
Species: Homo sapiens
Database: Orphanet rare diseases and associated genes
Description: Combined oxidative phosphorylation defect type 7 is a rare mitochondrial disease due to a defect in mitochondrial protein synthesis characterized by a variable phenotype that includes onset in infancy or early childhood of failure to thrive and psychomotor regression (after initial normal development), as well as ocular manifestations (such as ptosis, nystagmus, optic atrophy, ophthalmoplegia and reduced vision). Additional manifestations include bulbar paresis with facial weakness, hypotonia, difficulty chewing, dysphagia, mild dysarthria, ataxia, global muscle atrophy, and areflexia. It has a relatively slow disease progression with patients often living into the third decade of life.
Identifier: ORPHA:254930
Parent terms: is a C12ORF65-related combined oxidative phosphorylation defect

Associated genes (1):
- MTRFR (mitochondrial translation release factor in rescue): disease-causing germline mutation(s), PMID:20598281
